# dephosphorylation (GO:0016311)

Organism: Caenorhabditis elegans
Source: WormEnrichr library GO Biological Process AutoRIF Predicted zscore
Set type: genes predicted for the term from their co-expression with genes already linked to it

Genes (200):
ZC53.1, gon-14, ztf-8, puf-6, ZK524.4, ntl-2.2, Y24F12A.1, gla-3, wdr-4, F31F6.2, C50E3.5, meg-1, hpo-40, npp-9, mip-2, rad-51, nyn-2, Y50D4C.6, gsox-1, gldr-2, wdr-20, deps-1, mask-1, mex-6, ani-1,
daf-18, Y43E12A.3, ptr-2, plk-1, rnp-8, dnj-5, pie-1, oops-1, hcp-2, snpc-4, meg-2, air-1, nmy-2, usp-46, pos-1, F45F2.10, pph-4.2, cpb-3, dscc-1, meg-4, D1044.6, pold-1, cgh-1, pup-2, hop-1,
sun-1, isw-1, nemp-1, pgap-1, dcap-2, smc-6, K09E3.7, usip-1, sqv-5, hcp-1, let-99, C27D9.1, mip-1, dna-2, K12D12.5, R119.1, T11G6.5, crml-1, ufd-3, klp-19, rict-1, Y14H12B.2, gld-3, glp-1, cyb-2.2,
set-14, ulp-2, marc-3, F56C9.3, F26G1.1, picc-1, inx-14, nos-1, hrpk-2, puf-7, mes-1, orc-1, pash-1, wdr-5.3, mex-1, mes-4, nefr-1, gls-1, rsa-2, pqn-59, ekl-5, cpna-3, spn-4, C49F5.6, ergo-1,
ced-3, nse-1, ifet-1, C50B6.3, zyg-11, T12C9.7, cdc-25.1, R05H10.3, tim-1, C32D5.10, F14H3.5, wago-1, hsr-9, F30F8.1, npp-10, mig-5, athp-2, fsn-1, npp-7, pig-1, scc-1, egg-6, F55A12.5, brf-1, C08F8.3,
mbtr-1, cyk-4, ints-2, tbc-2, C27C12.3, par-3, icp-1, cec-10, F52B5.2, C50F2.2, mut-7, npp-8, C04B4.2, oma-2, dog-1, D2030.8, lotr-1, act-2, egg-3, W06B4.1, lex-1, R09A8.2, kin-18, tdpt-1, sup-17,
samp-1, hrde-1, zyg-9, trcs-2, xpf-1, puf-5, age-1, memi-1, ect-2, tbp-1, zif-1, rmh-1, cyb-2.1, cdc-48.1, npp-14, H04D03.2, ima-2, F23D12.2, zwl-1, dut-1, ani-2, lag-1, nasp-2, sumv-1, kin-4,
exo-1, uba-1, snpc-1.2, hira-1, rcor-1, orc-4, mre-11, larp-5, mex-5, usp28, aka-1, F07H5.10, F46B6.5, F41G3.6, gon-4, T13F2.6, drp-1, F48A11.4, rad-54.L, zyg-12, W03C9.2, wee-1.3, rga-3, dvc-1, sep-1
